Organism: Rattus norvegicus
Source: Gene Ontology annotations
Aspect: biological process
Evidence codes: IBA biological aspect of ancestor; IEA electronic annotation; ISO sequence orthology; ISS sequence or structural similarity

Genes annotated directly (13):
- Slc30a1 (solute carrier family 30 member 1): involved in, IBA; IEA
- Slc30a10 (solute carrier family 30, member 10): involved in, IBA
- Slc30a2 (solute carrier family 30 member 2): involved in, IBA
- Slc30a3 (solute carrier family 30 member 3): involved in, ISS; IBA; ISO
- Slc30a4 (solute carrier family 30 member 4): involved in, IBA; ISO
- Slc30a8 (solute carrier family 30 member 8): involved in, IBA
- Slc39a13 (solute carrier family 39 member 13): involved in, IBA; ISO
- Slc39a3 (solute carrier family 39 member 3): involved in, ISS; IEA; ISO
- Slc39a4 (solute carrier family 39 member 4): involved in, ISS; IEA; ISO
- Slc39a6 (solute carrier family 39 member 6): involved in, ISS; IEA; ISO
- Slc39a7 (solute carrier family 39 member 7): involved in, IBA; ISO
- Slc39a9 (solute carrier family 39, member 9): involved in, ISS; ISO
- Trpm2 (transient receptor potential cation channel, subfamily M, member 2): involved in, ISS; ISO

Genes annotated directly: involved in, ISO (4):
Slc1a1 Slc39a1 Slc39a10 Trpm3

Genes annotated directly: involved in, IEA; ISO (4):
Slc39a14, Slc39a2, Slc39a5, Slc39a8

Genes annotated directly: involved in, IEA (5):
Slc11a2 Slc30a9 Slc11a1 Slc39a4l Trpm7

Further genes annotated to more specific terms (9):
- Slc30a7 (solute carrier family 30 member 7)
- Ap3b2 (adaptor related protein complex 3 subunit beta 2)
- Ap3d1 (adaptor related protein complex 3 subunit delta 1)
- Tmem163 (transmembrane protein 163)
- Ap3b1 (adaptor related protein complex 3 subunit beta 1)
- Slc30a6 (solute carrier family 30 member 6)
- Slc30a5 (solute carrier family 30 member 5)
- Slc39a12 (solute carrier family 39 member 12)
- Slc39a11 (solute carrier family 39, member 11)

GO term: zinc ion transmembrane transport
A process in which a zinc II ion is transported from one side of a membrane to the other by means of some agent such as a transporter or pore.
Identifier: GO:0071577
Synonyms: zinc II ion transmembrane transport; zinc ion membrane transport; zinc transmembrane transport
Parent terms: is a zinc ion transport; is a monoatomic cation transmembrane transport
Child terms with annotated genes: zinc ion import into organelle (13); zinc ion import across plasma membrane (12); zinc export across plasma membrane (4)
